Structure: amnion mesenchyme
Species: Mus musculus
Database: Alliance of Genome Resources curated wild-type expression
Identifier: EMAPA:16265
Parent terms: is a extraembryonic mesenchyme; part of amnion
Aspect: anatomical structure

Genes expressed here (11):
- Ahnak (AHNAK nucleoprotein): (TS13, immunohistochemistry) PMID:11284963; (TS13, RNA in situ) PMID:11284963
- Alx4 (aristaless-like homeobox 4): (TS15, RNA in situ) PMID:16892173
- Bmp2 (bone morphogenetic protein 2): (TS12, RNA in situ) PMID:8898212
- Ccnd3 (cyclin D3): (TS12, RNA in situ) PMID:9603423
- Col4a1 (collagen, type IV, alpha 1): (TS13, immunohistochemistry) PMID:29884675
- Gcnt2 (glucosaminyl (N-acetyl) transferase 2): (TS12, immunohistochemistry) PMID:1964408
- Igf2 (insulin-like growth factor 2): (TS12, immunohistochemistry) PMID:1964408
- Lef1 (lymphoid enhancer binding factor 1): (TS15, RNA in situ) PMID:16892173
- Postn (periostin, osteoblast specific factor): (TS15, RNA in situ) PMID:22966238; (TS13, RNA in situ) PMID:22966238
- Tek (TEK receptor tyrosine kinase): (TS12, RNA in situ) PMID:7647376
- Thbs3 (thrombospondin 3): (TS12, immunohistochemistry) PMID:8288588
